Set: acrosome assembly
Species: Homo sapiens
Database: Harmonizome dataset GO Biological Process Annotations 2015
Description: The formation of the acrosome from the spermatid Golgi. (Gene Ontology, GO_0001675)
Link: http://amigo.geneontology.org/amigo/term/GO:0001675
Set type: biological process

Genes (14):
TBPL1, ZPBP, ZPBP2, PLA2G3, PAFAH1B1, SPACA1, FABP9, KNL1, TMF1, AGFG1, NECTIN2, SEC23IP, TBC1D20, TXNDC8
